PFOCR Pathway Figure Associations 2024
Organism: Homo sapiens
Source: Harmonizome
Sets of genes/proteins extracted from pathway figures in research publications using optical character recognition, updated for 2024

ARG1, CD4, LGALS9, MMP9, PIGF (PMC10982391__F2; TDEs indirectly regulate CD8+ T cells via the TME cells (Pathway Figure Optical Character Recognition, ))
CD44, DMP1, PI3, PTEN (PMC2484121__F2; Small Integrin-Binding LIgand N-linked Glycoproteins (SIBLINGs): Multifunctional proteins in cancer. (Pathway Figure Optical Character Recognition, ))
EGFR, GAB1, GRB2, SRC (PMC11012680__F2; Synthetic Routes and Clinical Application of Representative Small-Molecule EGFR Inhibitors for Cancer Therapy (Pathway Figure Optical Character Recognition, ))
APC, CD28, CD4, CD80, CD86 (PMC10780299__F3; Saponins activate the TLRs signaling pathway through TLRs, upregulate class I and II MHC molecules in APCs, and promote antigen capture, processing, and presentation (Pathway Figure Optical Character Recognition, ))
CTNNB1, EGF, GLP1R, GSK3B, TCF7L2 (PMC2417166__F8; Wnt signaling pathways in INS-1 cells (Pathway Figure Optical Character Recognition, ))
BDNF, FADS2, IL6, TNF (PMC11201817__F2; The influence of curcumin on mammalian DHA synthesis pathway and its neuroprotective effect [61] (Pathway Figure Optical Character Recognition, ))
CLOCK (PMC118037__F6; Model depicting direct and indirect regulation of clock output genes involved in conidiation (Pathway Figure Optical Character Recognition, ))
BID, FADD, XIAP (PMC10706592__F3; TRAIL signaling pathway indicating the therapeutic targets modulated by flavonoid compounds (Pathway Figure Optical Character Recognition, ))
IRAK4, MYD88, TLR4, TRAF6 (PMC10375937__F1; Cardioprotective effects of arjunolic acid in LPS-stimulated H9C2 and C2C12 myotubes via the My88-dependent TLR4 signaling pathway (Pathway Figure Optical Character Recognition, ))
ATF4, ATF6, EIF2A, IL1B, XBP1 (PMC11056900__F2; Endoplasmic reticulum dysfunction modulates chronic liver disease (Pathway Figure Optical Character Recognition, ))
BMP2, MSC, NOX4, RUNX2 (PMC10216404__F4; Effects of RSV on the regulation of microRNAs and BMP2 signalling in protecting bone (Pathway Figure Optical Character Recognition, ))
BAD, CTNNB1, GSK3B, TEF (PMC1069556__F6; Effect of NS5A on the Beta-catenin signaling pathway (Pathway Figure Optical Character Recognition, ))
BHLHE41, CA9, EGLN3, COXFA4L2 (PMC10340761__F4; Gene interaction pathways and their regulation in cancer (Pathway Figure Optical Character Recognition, ))
ACE2, TLR3 (PMC10982457__F1; Viral RNA‐driven peripheral serotonin reduction impairs neurocognition by directly dampening vagal signaling (Pathway Figure Optical Character Recognition, ))
APC, CA1, GC, ITPKC (PMC3021097__F2; Functional significance of itpkc_3 on ITPKC mRNA and Ca2+/NFAT pathway (Pathway Figure Optical Character Recognition, ))
GRB2, SMO, SRC, SUFU (PMC11240800__F2; Abnormal signaling pathways contribute to the pathogenesis of uLMS (Pathway Figure Optical Character Recognition, ))
CAT, GIP, GPR119, TAS1R2 (PMC2825293__F2; Nutrient sensing machinery in K- and L-cells (Pathway Figure Optical Character Recognition, ))
AR, B2M, FAS (PMC2832945__F7; Proposed mechanism for B2M mAb inhibition of AR and cell proliferation, survival, and progression through a MAPK/SREBP-1 signaling pathway in prostate cancer cells (Pathway Figure Optical Character Recognition, ))
JAK1, MYD88, STAT3, TLR4 (PMC10512452__F6; IL-10 Exerts anti-inflammatory effects through STAT3 signaling pathway (Pathway Figure Optical Character Recognition, ))
APC, LRP5, LRP6 (PMC11357158__F5; Wnt/Beta-catenin pathway and associated ncRNAs (Pathway Figure Optical Character Recognition, ))
CTNNB1, DCT, MITF, TYRP1 (PMC11200706__F2; Coloration in Equine: Overview of Candidate Genes Associated with Coat Color Phenotypes (Pathway Figure Optical Character Recognition, ))
ATG13, ATG14, TLR3, TLR7, TLR9, UVRAG (PMC3130144__F6; Molecular mechanism of autophagy with synthesis of cathepsin D (Pathway Figure Optical Character Recognition, ))
AHR, C5, CS (PMC1782564__F6; Hypothesized asthma cascade in hapten immune contact sensitized mice, consist of B-1 cell- to immunoglobulin M- (IgM) to complement-driven airway responses (Pathway Figure Optical Character Recognition, ))
CTNNB1, LRP5, LRP6 (PMC10648520__F8; Brief Review of Bone Cell Function and Importance (Pathway Figure Optical Character Recognition, ))
EGF, EGFR, GRB2 (PMC2323406__F4; Stimulus Design for Model Selection and Validation in Cell Signaling (Pathway Figure Optical Character Recognition, ))
CTNNB1, MSN, RUNX2 (PMC10341927__F10; Identification of Moesin (MSN) as a Potential Therapeutic Target for Colorectal Cancer via the Beta-Catenin-RUNX2 Axis (Pathway Figure Optical Character Recognition, ))
CD14, ICAM1, IRF3, TF, TNF, VCAM1 (PMC2668236__F2; Major pathway and inflammatory mediators of sepsis and its related conditions (Pathway Figure Optical Character Recognition, ))
HP, HPR, STUM (PMC2258669__F1; Genomic and functional context of glycerate kinase enzymes in bacteria (Pathway Figure Optical Character Recognition, ))
G6PD, IRS1, MTOR, PDK1, TRAF2 (PMC10779351__F4; Illustration of Insulin Signaling and Resistance Pathways (Pathway Figure Optical Character Recognition, ))
GSDMD, KLF4, NLRP3, TXNIP (PMC10898204__F5; KLF participates in the pyroptosis process of ulcerative enteritis through positive regulation of TXNIP/NLRP3 pathway (Pathway Figure Optical Character Recognition, ))
